# Highly expressed in Bronchial epithelial cell

Organism: Rattus norvegicus
Source: miEAA, Cellular miRNAome Highly expressed mature

microRNAs (14):
- rno-miR-21-5p
- rno-miR-205
- rno-miR-27a-3p
- rno-miR-191a-5p
- rno-miR-141-3p
- rno-miR-30a-5p
- rno-miR-34c-5p
- rno-miR-22-3p
- rno-let-7f-5p
- rno-miR-181a-5p
- rno-miR-449a-5p
- rno-miR-92b-3p
- rno-let-7c-5p
- rno-miR-99b-5p
